ANGEL2
Homo sapiens, miEAA, NPInter mature

microRNAs (21):
hsa-miR-1179, hsa-miR-1246, hsa-miR-1251-5p, hsa-miR-1257, hsa-miR-1324, hsa-miR-139-3p, hsa-miR-184, hsa-miR-21-3p, hsa-miR-28-3p, hsa-miR-3134, hsa-miR-3163, hsa-miR-337-3p, hsa-miR-495-3p, hsa-miR-513a-3p, hsa-miR-545-3p, hsa-miR-548a-3p, hsa-miR-548e-3p, hsa-miR-548f-3p, hsa-miR-582-3p, hsa-miR-590-3p, hsa-miR-708-3p
